Organism: Homo sapiens
Source: Harmonizome dataset GeneRIF Biological Term Annotations
Set type: biological term
Association: gene-biological term associations from literature-supported statements describing functions of genes
Measurement: association by literature curation

Genes (9):
APC, CCND1, CDH13, CDKN2A, LCN2, S100A9, TFF1, TOP2A, TP53

Gene set: esophagusassociated
